PL21
Homo sapiens, Harmonizome dataset CCLE Cell Line Gene Expression Profiles

cell line derived from haematopoietic_and_lymphoid_tissue (Cancer Cell Line Encyclopedia)

Set type: cell line
Association: gene-cell line associations by differential expression of gene across cell lines
Measurement: gene expression by microarray

High expression (683):
SIRPB2, ANKRD35, NME8, P2RX1, VIT, LOC100507642, MNDA, CPAP, TUBGCP3, TMEM170B, ADA2, CLEC12A, HADHA, UBAC2, TNFSF13B, BIN2, B3GNT8, SRSF6, EMB, LRCH4, TMOD4, ABHD13, N4BP2L2-IT2, LST1, PRAM1,
SLC26A8, LPAR4, FRY-AS1, FCAR, SLC28A3, OLIG1, COMMD6, VPS36, ANKRD10, ADAMDEC1, TPP2, KLRA1P, CHCHD7, ADGRE3, LTV1, ZCCHC24, IPO11, MTMR6, N4BP2L2, EEF1A1, BRCA2, FRY, ADPGK, RNF166, LAIR1,
TLR8, CD101, P2RY13, DEFA4, F13A1, HAL, OSCAR, APOBR, IL17RA, MIR646HG, MMP25, AGO4, PNPLA1, EIF3D, LILRA2, LRPAP1, ST3GAL3, MLST8, UBXN2B, RBM3, RFXAP, AOAH, PIWIL4, TAS2R10, SEC63,
ITGB2, ARHGAP15, KIAA0930, NSUN5, PDCD6IP, TTTY14, SNHG32, C1orf162, TFEC, TLR4, CLEC12B, NLRP3, CLEC4D, LILRB2, IRF2BP2, NHLRC3, MYO1F, CYBB, ATXN7L1, LY86, CLTCL1, MDC1, CARS2, CUL4A, HP,
LIPT1, ALOX5AP, ATG16L2, AGTPBP1, SLC25A40, PWRN2, CSF3R, ZNF438, CHI3L1, SLC22A16, LOC729296, CSN1S1, BPI, CPNE9, VSIG4, SERPINI2, PYROXD1, PIP4P2, SIGLEC7, AZI2, LINC00852, ZNF333, ARGLU1, CEP63, LRRC8D,
ATF6B, CD93, TGM5, CLEC4G, FKSG29, CSGALNACT2, WDSUB1, FAM209A, LOC401320, CORO7, CUL3, CYSLTR1, SCLT1, EIF3L, PSTPIP1, TMEM105, PPP1R21, RPA4, TYROBP, NFAM1, MCEMP1, SREK1IP1, LOC100507311, MS4A3, RASSF2,
SERPINB10, POLR2J4, SIGLEC17P, CELA1, CD300LF, METTL9, PARP8, POLQ, RGL4, AIF1, CASP2, MYO1G, COX19, ERLIN1, TBXAS1, TRAPPC11, KIF15, HIPK1, GPR183, CAMP, PADI4, PHKB, LOC374443, DLD, FCN1,
RETN, ADCY7, LRRC25, ATXN7, COLQ, TAB1, OLA1, RAB3GAP2, MYCBP2, GAPT, VSIR, ERI2, ZXDC, NOD1, SIGLEC16, RALGAPA2, WDPCP, LYZ, IL31RA, TCAM1P, HERC3, MFSD1, MAPK14, DMXL2, PCNX1,
GUCY2F, HSD17B11, CKAP2, CLEC5A, GFI1, UMOD, CSTA, USP48, LPO, PRTN3, CCDC70, C11orf21, VAPA, TPCN1, RAB3D, CEBPA, SLC9A8, ITGAL, TRAF3IP3, ZNF384, WDR88, ARL8B, CCR2, LOC100288637, CEACAM4,
SMU1, CIDEB, ARHGEF18, RNF24, NLRC4, SENP6, DCANP1, SERPINB8, NCF4, AZU1, CTSG, MPO, P2RY8, NXF3, MKLN1, TAS2R8, PILRA, LOC100507140, PRIMPOL, CEBPE, MCTP1, MAGOHB, CDC14A, ASXL2, DCUN1D2,
RAB27A, AP5B1, AK2, TBC1D2B, PTGER2, TESMIN, KDM5A, ING3, NPAP1, TASOR, FCER1G, SPAG11B, PTPN6, NTSR1, LTB4R, CLCN7, NISCH, MAEL, LGALS12, PHF24, DENND4B, EIF2S2, CLEC4A, ARHGAP4, MTRF1,
SUCNR1, CPNE2, SPNS3, RAB37, RGS18, IKBKB, GPCPD1, OTULINL, CLEC1B, ELANE, WDR49, ORM1, NLRP12, PLCB2, FGFR1OP2, ZNF592, IL6R, SPHAR, SH3BP2, LYST, IRS2, CCDC88B, RNASE6, FPGT, TOR1AIP1,
DRAM2, SPEF2, EXOSC8, VENTX, SLC44A1, CXCR2, MAP3K7, CYTH4, MEFV, TEX30, SH3BGRL, NEK3, KCNE1, ZEB2, NBEAL2, ADAT2, GSG1, SNX20, PRMT2IP, IRAK4, MAN2C1, DBIL5P2, FAS-AS1, C2CD5, FPR2,
FUT4, HMGB1, FLJ38717, RASA3, TM9SF2, PKD2L2, FBXO9, LBR, TEX12, PDE6H, MSRB1, CD300LB, SIRPB1, LOC100130691, SFMBT2, ZFY-AS1, FGR, POU4F3, GSTK1, NUDT7, RBM5, CARD9, DEFA6, ATP11A, WAS,
DAOA-AS1, SYTL1, USP24, ADGRA2, ARNT, TAS2R50, PSMA5, CFD, LOC100507557, KBTBD7, THBS4, PRKCB, TSNAX, PLEK, FIG4, VAMP7, FANCE, ALG10B, IMPDH1, N4BP2L1, LOC100506558, SNTB1, POT1, RGS19, SPG11,
TRERF1, RIN3, FLT3, CCDC174, MYLIP, RNASE2, TIFAB, SNRK, TGFBR1, ARHGAP45, ZFP36L2, CEP152, SIRPD, SMDT1, CALHM6, LCP1, EPOR, AQP9, GGTA1P, DOK2, TOP1MT, SLC15A2, PHB2, RNF130, H6PD,
JDP2, SPI1, SPINT3, CITED4, LY86-AS1, NOP53, NXT2, SNHG6, STAR, DDX59, RNASE2CP, DNAJC21, TMEM71, PXK, ARL11, ARHGEF10, CCDC15, VPS37A, PRKCD, MAP2K5, IRF8, TSC22D4, TNFRSF1B, FBXO4, DARS1,
KCTD18, ADIPOR2, TUBE1, MYSM1, WDR17, KAT8, ATG3, STPG4, CDT1, NEMP2, NT5C2, TSPAN32, STMP1, ABCB10, C5AR1, NSMAF, FMNL1, LOC100506606, CHST13, HEATR9, LAT2, PHACTR3, MYBPH, NUP50, FCER2,
CD33, CCDC172, WDFY1, ETV6, FAM135A, CEP57L1, SRGAP2, TRIQK, MED4, SPMIP4, PIK3R5, SERPINC1, PLEKHM3, SIMC1, CD244, COG3, CHST12, TFAP2E, FLRT1, PTPRE, CCDC22, NCBP3, ORM2, GIMAP1, S100A12,
MAPKAPK3, NOD2, EXOC3, EIF2S3, PPP1R27, MBP, BORA, CENPU, IPO5, SMCHD1, ESD, DGKG, SH3BP1, HRH4, PCID2, BICRAL, STRN, LOC339807, SLC11A1, CR1, PAN3, CLASP2, ZNF292, CACNA2D4, SNAI3,
UPB1, FAR2, MAP3K2, LRRC70, UPF3A, FAH, NEBL, DOCK8, RNF146, CCDC14, PLAG1, CTBS, HTR1A, GNMT, VAV1, PARVG, TM7SF3, BTG1, GCA, LRMDA, RPL22, TPT1, RPL15, FAM13A-AS1, LOC100131347,
CXCR4, PDS5B, DENND10P1, CX3CR1, SPATA1, AAK1, TET3, SMARCD3, SMIM3, RIPK3, SAP25, MAGEB3, COMMD8, CRACR2A, CD1E, RASGRP4, VAMP8, PTAFR, ZBTB48, FN3K, RNASE3, SUPT20H, SCCPDH, PLPPR2, CARF,
NEIL3, LOC283038, USP45, SLC39A3, CLEC2B, ATP8B4, MANBA, SYF2, DPEP2, PTPN22, KRT76, PECAM1, UTY, RNASEH2B, MTMR3, EFCAB12, FAM78A, CXXC1P1, CHSY1, CSF2RA, SEC31B, CACNA2D3, AGPAT5, GPR132, SYNGR1,
PREX1, NKX6-1, MARCO, MYLK4, DSC1, OR10A5, TVP23C, TENT2, ADAM2, USP19, SAXO4, NAA38, TREML4, SGF29, ZC2HC1B, UBR2, RPS23, HLA-F-AS1, LOC100506844, DENND1C, AP5Z1, IPCEF1, KCNA3, TRPM2, IFFO1,
MPHOSPH8, NKG7, DOCK2, PROSER1, OAZ1, TNFAIP8, ZYX, MAN2B1, LOC100506882, SNX27, RAD51AP1, RCOR3, CFP, MS4A2, LIG4, RBM26, ATG7, ZNF213, SYK, EIF3E, ELMO2, SIGLEC5, TRIM35, PPP2R3C, LAMP5,
PSTPIP2, ARMH1, ADCY4, BST1, GLIPR2, SLC36A1, AUNIP, SNORA72, ELMO1, AIMP1, FCGRT, FERRY3, SYNE3, SPN, TMX3, TESC, OBI1, PTPN7, LOC100049716, ANP32A-IT1, FUT7, EVI2B, ZDHHC3, FRAT2, KCNAB2,
ST3GAL6, FES, SLA, LTC4S, LOC339666, KIAA1328, KLF1, NUP42, DIS3, VHL, MLH1, EIF2A, LOC283693, HOMER3, TCIRG1, HMGB2, DPY19L3, FYB1, FSCN3, TIPE2, LYL1, RIOK2, LOC653739, BCLAF1, SLC22A4,
TRAF3IP2-AS1, FOXJ2, WWP2, TTC28-AS1, APAF1, CD4, REXO1, FRAT1

Low expression (273):
VPS45, SLC25A39, GNA12, KIF3A, LRTOMT, MPZL1, NUDT4, ZNF664, TMEM263, URB1-DT, MRPL27, SEPTIN11, SOD1, GNPNAT1, C12orf75, EIF2B2, TTC8, LRRC1, UBFD1, SMAD5, PKP4, GOLIM4, FBXO21, UBE2Z, SUCLG2,
TUBB2A, MRPL41, ACBD5, FDX2, LRRC42, MED19, CDK5R2, CD59, MRPL17, TP53BP1, UGCG, POGLUT2, CEP70, PITRM1, RBFOX2, ECI2, MICAL3, TUBG1, IFT43, HRAS, DMWD, GPD1L, TP53I3, IFT22, NME1,
MRPS7, FAIM, TRIM37, MTERF2, ID3, TRUB2, PRR7, ZNF551, ITGAV, DIABLO, MAP3K20, CYB5D2, MTA3, CISD1, PSMD11, PIANP, NDUFA8, FAM177A1, ZDHHC16, MSI2, CCDC47, PGAM5, TRAPPC4, NIPA1, CYP2R1,
BAD, TRIM32, PDCL2, ATOX1, LOC440434, CETN2, PWP1, RHOC, NFKB1, BCAR1, ISCA1, PDZD11, BPHL, PAWR, LINC00467, MIER3, NTMT1, AIG1, LRRC8A, RDX, TBC1D9, PSMB5, SGPP1, MRPL49, MPPED2,
SLC37A3, PRKD3, PBK, TRIO, ZBTB8A, CASKIN2, NUDT14, FITM2, TMEM134, C11ORF48, PJA1, EZR, TCEAL4, ARHGAP21, ZBTB38, CRNDE, DYNLT2B, IRAK1BP1, MREG, AGAP1, AK1, RABEPK, MINPP1, RUNDC1, NUDT5,
PRMT1, TSPAN10, PHETA1, IQCK, CCDC92, CCDC86, ALCAM, RXYLT1, DPCD, FKBP3, PNMA1, P4HA2, TMX4, PSAT1, MYG1, ATG101, ROMO1, CEMIP2, SNX25, BTG3, IFT81, PHB1, TNPO1, RHPN2, DSTN,
YIF1A, COMMD3, TCEAL1, NPHP1, CSTPP1, TRAF4, PKIG, NGRN, MRNIP, SMAD1, SLC12A2, LOC645321, SH3BP5, IFTAP, NT5DC3, GDAP1, TUBB3, CST3, TMEM223, CCDC50, RNF121, PLPP1, ZNF827, TMEM184B, PSMD12,
MEIS2, DYNC1H1, ATP5F1C, CFAP298, CDK2AP1, SPIRE1, CSNK1G3, LITAF, FAABTP, ZNF112, SP5, LRP6, AOPEP, BMAL1, ATP1B1, POLR2L, OPTN, HECTD2, SNX19, KIAA1191, RRAS2, FRMD8, RAB3A, MYO6, TRIM68,
TMEM64, ACP6, KRT10-AS1, THNSL1, USP53, NMT2, NEDD4L, MIR205HG, TMEM231, DPY30, SNTA1, KIFBP, ATP6V1D, CREB3, MRPL22, BBS5, EHHADH, EBNA1BP2, FADS3, MRPS17, CTTN, MYO1C, EPB41L5, TACO1, DANCR,
TNFAIP1, BBOF1, TBC1D4, SUOX, NDFIP2, FAM133A, ORMDL2, RILPL1, ARL6, GADD45A, C7orf57, REEP3, TBC1D19, TOM1L1, PTPN1, MAP3K13, HEPACAM, C19orf53, TANC1, ASGR1, ANXA2P2, ARMC9, COPRS, OTUB2, SLC35F2,
BCAR3, PPME1, LGALSL, SGPL1, PSMD2, FNBP1L, CRIPT, NCKAP1, ABI2, SETD9, TTC23, HFM1, FLJ37201, PTRH1, DDR2, LRFN3, KLF11, RDH11, UGGT2, ECHS1, DCAF12L1, ALDH5A1, PFKP
